# BL2416 (RC3H1)

Organism: Homo sapiens
Source: Harmonizome dataset NURSA Protein Complexes
Set type: protein complex
Association: protein-protein complex associations by identification of protein in complex recovered using IP-MS
Measurement: protein complex by immuno-precipitation followed by mass spectrometry

Genes (99):
RC3H2 YEATS2 IQGAP1 DDX39A WIZ DDX17 NAT10 SMARCC2 ARAP2 RC3H1 TOP2A RFC4 KCNQ1 HSPA8 TUBA1C TUBB2A DNAH5 RPLP0 ACTG1 PCBP3 GTF2IRD2B ACTG2 SRP14 TUBB4B CTBP2
SMARCE1 RGS19 GGCX DCBLD1 RIF1 RPS8 SAR1A HNRNPK SMC3 NPM1 DCD FNDC11 TUBA3E TUBA4A HSPA1B RUVBL1 NHP2 BAG6 DGKK HSPA5 KCTD11 RFC5 TUBB KLHL13 TADA3
HNRNPU SF3A1 RFC3 PARP1 MATR3 H2BC10 KHDRBS1 TCEAL6 POLR2E SNRPD3 TUBB6 FADD ANKRD62 PARP15 POLR1C RPL12 RPL7 SMC2 CCNL1 KLHL9 EIF4A3 GTF2I CARMIL3 RFC2 TUBA1A
WDR5 SMARCC1 RUVBL2 DYNC2H1 CCDC6 DDX5 HSPA6 ZZZ3 EXOSC4 EEF1D HSPB1 RBBP4 DHX9 CYLC2 HIP1R DSP AADAT SF3B4 POLDIP3 MTREX TENT2 RPL11 NONO FLACC1
